Organism: Homo sapiens
Source: Enrichr library Pfam Domains 2019
Set type: genes whose proteins contain a domain or belong to a family
Resource: https://pfam.xfam.org/

Genes (11):
CENPB CENPBD1P JRK JRKL TIGD1 TIGD2 TIGD3 TIGD4 TIGD5 TIGD6 TIGD7

Gene set: CENP-B N
